microRNA set: NONHSAG039548
Species: Homo sapiens
Database: miEAA, NPInter mature

microRNAs (2):
- hsa-miR-1251-5p
- hsa-miR-670-5p
